Organism: Drosophila melanogaster
Source: Gene Ontology annotations
Aspect: biological process
Evidence codes: IMP mutant phenotype

Genes annotated directly (1):
- Lar (Leukocyte-antigen-related-like): involved in, IMP PMID:26903538

Further genes annotated to more specific terms (30):
CG15456, Abl, Mipp1, chic, sif, ena, SCAR, Rab35, aPKC, kon, Arpc1, Cyfip, par-6, psidin, pico, kra, PsGEF, Gorab, cpa, hep, Arp3, Abi, HSPC300, Flo2, shot,
kug, DAAM, Cdc42, Rac1, CG7218

GO term: positive regulation of plasma membrane bounded cell projection assembly
Any process that activates or increases the frequency, rate or extent of plasma membrane bounded cell projection assembly.
Identifier: GO:0120034
Parent terms: is a positive regulation of cell projection organization; is a positive regulation of cellular component biogenesis; is a regulation of plasma membrane bounded cell projection assembly
Regulates: positively regulates plasma membrane bounded cell projection assembly
Child terms with annotated genes: positive regulation of lamellipodium assembly (9); positive regulation of cilium assembly (2); positive regulation of filopodium assembly (26); positive regulation of ruffle assembly (1)
